Organism: Danio rerio
Source: Alliance of Genome Resources disease annotations
Evidence codes: IEA electronic annotation

Associated genes (1):
- idua (alpha-L-iduronidase): marker via orthology, IEA based on IDUA (Hsa) | implicated via orthology, IEA based on IDUA (Hsa), Idua (Mmu)

Disease: mucopolysaccharidosis I
A mucopolysaccharidosis characterized by a deficiency of the lysosomal enzyme alpha-L-iduronidase.
Identifier: DOID:12802
Synonyms: alpha‑L‑iduronidase deficiency; Hurler Scheie Syndrome; IDUA-RELATED CONDITION; iduronidase deficiency disease; Lipochondrodystrophies; Lipochondrodystrophy
Parent terms: is a mucopolysaccharidosis
Child terms with annotated genes: Scheie syndrome (1); mucopolysaccharidosis Ih/s (1); mucopolysaccharidosis Ih (1)
